Relations of Homo sapiens ATP8B3 in curated interaction databases, through Pathway Commons

ATP8B3 interacts with APEX1 (BioGRID) [PMID 28986522]; MAPT (IntAct) [PMID 35063084]; PRKN (BioGRID) [PMID 35509820]; SPTAN1 (IntAct/BioGRID) [PMID 30021884].
ATP8B3 is in a complex with TMEM30A (IntAct) [PMID 14681455, 20961850, 25315773, 26567335, 27458383, 30509129].